Organism: Homo sapiens
Source: Harmonizome dataset DisGeNET Gene-Disease Associations
Set type: disease
Association: gene-disease associations curated from genetic association studies
Measurement: genetic association by data aggregation from genome-wide association and other genetic association studies

Genes (791):
BRCA2, SLC6A4, EDIL3, SCARB2, PCNA, DDOST, PDK4, CCL2, COL1A2, DCAF17, GC, PRKAB1, PKD2, CTNNB1, LGR4, TRAF6, RPL11, IL10, SIRT1, FOS, STING1, IL17A, RHBDF2, MTOR, SH3PXD2B,
CYP11A1, AHR, GNRHR, MMP13, IGFALS, SCN8A, CTC1, USP9X, SMPD1, SPHK1, MLXIPL, CHST3, PRDX2, DCHS1, NOS2, ACAD8, DCN, IL1A, FHL2, POLDIP2, KLF13, DHCR7, NT5E, THY1, DPM2,
PYCR1, TSC22D3, PEX6, CLOCK, PTN, SND1, ELN, GNAS, AKR1A1, APOE, PIKFYVE, MGP, LGALS8, BMAL1, SLC12A1, RUNX1, GTF2IRD1, PMEL, TNFSF13B, PURA, LMNA, RSPO1, CSF1, CREM, ADIPOQ,
MAFB, LGALS1, MAPK14, MRPS22, GIP, AR, PDGFRB, CST3, TNFSF11, TIMELESS, IL1B, SMARCAL1, P2RX7, CREB3L1, EPHB2, YAP1, P2RY1, IDH2, IL22, NR5A1, NLRP12, PIK3CD, GNPAT, IFITM5, STN1,
CBL, BMP3, PLS3, GORAB, ACKR2, COL1A1, GBA1, AGXT2, PPARA, LRP5, WDR11, ACE2, SULT2A1, CIITA, GPBAR1, SPIDR, GDF5, BMP2, DEFB103B, CHRNA4, PLEKHO1, ICAM1, HPD, HGF, EFL1,
STUB1, NHERF1, SIRT3, PPARGC1A, SKI, STAT3, PTH1R, BMP6, CILK1, WNT3, AVP, IRF4, TONSL, SEMA4D, FLG, HSPA2, DOCK11, TGM2, TGFB1, IL17B, FGFR1, MBTPS2, NFE2L2, ALB, IGSF23,
HSPD1, EGR2, TXN, PTHLH, PMM2, RELA, GORASP1, IKBKB, HBA2, PTH, KISS1R, FTH1, XYLT2, HRAS, PIK3R1, DKK1, AGT, FGF21, IL4, SGMS2, CCND1, TRPV1, MRGPRF, HBA1, PDE11A,
MPEG1, COG1, ARHGEF5, MMP14, PRMT5, EXT2, IL18, GOPC, SERPINA1, GSK3B, MTAP, FGF17, TLR9, HMOX1, EMCN, GATA1, TLR2, ANO5, OSTM1, HBZ, TFEB, ALDH2, RPS19, ANTXR2, IL9,
CYP27A1, GGCX, EED, PRMT3, GLI2, MAPK8, ART4, SART3, SRY, GCM2, HIF1A, CUX1, LRP4, CYP2R1, CYP2B6, FFAR2, RB1CC1, DNAJC21, HOXC6, MST1, STAT1, PSMC3IP, WNT10B, HLA-B, PYY,
IRX5, TCF4, NLRP3, VSX1, PRKAA2, TEX11, HP, OSM, NSMF, SHBG, DOK3, RGN, PON1, S100A8, AKT1, POLR3A, DUSP14, HFE, IL11, IL20, FBN1, AGTR1, SIRT6, IGFBP1, LEPR,
UNC80, MSTN, LHX4, ZFP36L1, WDHD1, RRBP1, DYRK1A, CTLA4, BMI1, TRPS1, CD44, MST1R, LIMK1, SMAD7, STS, ENTPD1, PRDM1, PHGDH, MAPKAPK2, DUSP6, PROP1, GRN, PIGY, TRAF3, AMBP,
RPL29, FCGR3A, MMP1, RSPRY1, PECAM1, CRYGD, PAH, TNFSF15, IMMT, USP6, SNX10, GTF2H5, GEMIN4, PRKACA, QRFPR, SLC7A7, SOX9, CAV1, HAMP, SRC, FUT8, SLC13A5, CLDN11, MPO, VKORC1,
VIP, P2RY12, SOCS1, WNK1, ERAL1, TSC1, GABPA, KCNJ1, MAP3K10, PSMB8, P2RX3, DPAGT1, GPAA1, FFAR1, DUSP2, SOX3, ATP6V1H, EPO, BEST1, RPS6KA3, TACR3, CYSLTR1, CRIPT, DLK1, EIF2AK3,
IL37, ADIPOR1, ADORA2B, TOB2, EGLN1, ESR2, OXA1L, P2RX6, PSAP, ZMPSTE24, ATP7A, DDIT3, CXCL2, LIMS2, PIK3CA, NPR2, FABP4, COL7A1, CALCR, GJA1, VDR, NRAS, MMP8, PIK3R2, GH1,
LRP6, ASCC2, FASN, WNT10A, TUBB6, CXCR4, SERPINH1, MMP9, DEPTOR, TNFRSF1B, KCNMB3, XPR1, FAT4, CHAD, MMP2, IL13, TNXB, FSHR, ANOS1, PSTPIP2, CIMAP3, SLC35A2, P2RX2, CTNS, PTPN2,
MECP2, EPAS1, PLEKHM1, MFGE8, DEFB103A, MIF, ATP6V0D2, MAPK1, C1QTNF4, WNT5A, IL17D, BMP7, RBP4, CD28, CNR1, SCIN, GNRH1, TNF, ADAMTS5, HSPA14, RPS19BP1, SMAD3, ORAI1, RUNX3, TREM1,
NAGA, RAB3GAP1, NR1H4, CCR3, SLIT3, CDC73, IFNG, HES1, S100A9, TRPV4, VSIG4, GTF2I, MYSM1, CLIP2, BRCA1, MYC, IL7, ATF4, RARRES2, DPP3, CNR2, RECQL4, FGF8, NCOA5, PROKR2,
HAVCR1, TXLNG, MSTO1, WNT1, SBDS, LDLR, ALG13, IL27RA, SQSTM1, TCIRG1, HDAC4, PLOD2, MAP2K7, MAP2K6, CTSK, VIM, PRKG2, SLC39A8, NOTCH1, ERCC3, APP, BRAF, PSG5, SLC5A2, TMEM38B,
PTEN, LEP, HSD11B1, AMELX, FN1, IARS2, NSD1, CCR2, DOK2, CSF2, NOS3, SPRY4, TMEM67, AGBL2, HSPA1A, NUP107, PTPN11, AGER, TET1, CXCL8, SEC24D, TFRC, IL21, NAT2, SERPINE1,
TPX2, ATM, SLC20A1, NFATC1, TNFRSF25, TP53, AFG3L2, KDM5A, NUP62, CASP3, KLF10, TAT, KISS1, CHRM3, ACTB, IL18R1, B4GALT7, CD40, ALPL, WIF1, PTRH1, LOC102724560, ANGPTL2, IL1RN, PPARG,
P4HTM, F2RL1, KCNMA1, GGT1, PHOSPHO1, P4HB, PLG, GRAP2, TNKS, RNF125, SLC39A13, GNPTAB, NOD2, AGO2, ELANE, CXCL12, SLC33A1, ABO, SOCS3, CAVIN1, ADCY10, ABCA1, NOTCH2, TRIM24, PLOD3,
PRRX1, GTF2H1, PTGS2, CSF1R, MBL2, KAT2A, CHD7, TNFSF13, SLC39A6, NOTCH3, ESR1, PPIG, SETD2, CD38, PRKAR1A, IL17RA, CD74, PAX5, ACE, CDX2, MFAP2, ZFP36, IL33, FOXP3, SMAD6,
P2RX1, BSCL2, MTHFR, KEAP1, IL6, RNF113A, SPP1, ADAMTSL2, DOK1, LIMS1, WNT16, ACR, P2RY2, KL, PIEZO1, SEMA3B, PROK2, PIGT, P3H1, FCGR2B, SLA, NPY, KCNMB2, FGF23, KHDRBS1,
PLCG1, CAMP, HPGD, LRP2, PIP5K1B, RNF146, EBI3, RSAD2, SRP54, PRNP, S1PR1, MECOM, CSF3, AHSG, KRAS, MAGEL2, UROS, PIK3CG, GLIS3, KIF3A, MAP2K1, SLC39A4, RHBDL1, SLC20A2, GNA13,
BCL6, GGTLC3, SLC5A6, MEN1, PTK2B, EGFR, TSPO, SEMA3A, C4BPA, LGALS3, ANP32B, ABI1, MET, COX4I2, HSD17B4, FKBP14, COMMD3-BMI1, ASF1A, NGLY1, FBXW7, CREBBP, FNDC5, DMP1, CCN3, FGFR3,
SMAD1, IFRD1, SH3BP2, TRAP, THBD, MT-CO2, CRP, BRD2, SFRP5, DCTN4, PLCG2, CXCL9, SLC34A1, B3GAT3, MYD88, P2RX5, IL33R, CARD14, LIFR, PIK3CB, CDH23, GHR, CCN6, TNFRSF11A, CD109,
PSAT1, S100A12, FNDC1, TAPT1, NR3C1, BMP4, CYP19A1, ADAMTS2, ASXL1, LCN2, TRPV6, LOC105371045, RUNX2, S100A4, SLC2A1, ALDH18A1, MAOA, CALCA, SMARCD2, POU1F1, TRIM63, RGS12, FGF2, SLC17A5, TNFRSF11B,
PRL, MGAT2, SCT, SATB2, CD6, CYP27B1, SMUG1, BGN, PRMT1, NR4A1, ZNF384, FKBP10, IL32, TBL2, IGF1, HS6ST1, BGLAP, FBLIM1, UCP1, NCOA1, CD40LG, CCR1, KRT8, FSHB, S1PR2,
FBN2, NFKB2, HESX1, HIVEP3, BMP15, IL15, IRS2, AHSA1, AIP, ERVW-1, CXCR3, WLS, RBFOX2, OTX2, FAS, CCL3, DNER, CRX, AGPAT2, OAS3, GZF1, CASP8, MPST, ENG, GTF2E2,
ATP6V0A2, RNF19A, DCSTAMP, SGK1, RIOX1, HSPA6, ABCB6, RCN1, CASP1, ERBB2, MPLKIP, ARMC9, CD46, DMD, PRLR, TGFBR1, DLX3, PTGES, CBS, CRK, ETV6, MSC, FGFR2, BRD4, SYT1,
IL3, PRKAA1, P2RX4, HSD11B2, FOSL1, IL27, SOCS2, TGIF2, PKD1, ERCC2, HSPA1B, BAZ1B, FARSB, TYROBP, CDKN1A, AIMP2, SYK, PRDX1, IL23A, PTPRA, ANKRD11, DNMT3B, CASR, RFC2, TAF1,
CRTAP, SOST, NCK1, ESRRG, TAC3, EXOC6B, CRBN, ACP5, GFI1, CFTR, REN, GPR35, PYCARD, PPP1R2C, DOCK7, FOXO3

Gene set: Osteopenia
Osteopenia refers to a reduction in bone mineral density (BMD) below normal peak BMD but not low enough to be classified as osteoporosis. According to the WHO, osteopenia is characterized by a value of BMD more than 1 standard deviation below the young adult mean, but less than 2 standard deviations below this value. (Human Phenotype Ontology, HP_0000938)
Link: https://www.disgenet.org/browser/0/1/0/C0029453
